# Dysembryoplastic neuroepithelial tumor

Organism: Homo sapiens
Source: DisGeNET, all sources
Class: Neoplastic Process

Score 0.3 or more (1):
SETBP1

Score below 0.1, mostly text-mined (16):
BRAF, PIK3CA, FAM131B, CD34, DCX, FGFR1, IDH1, CD99, PIK3CB, PIK3CD, PIK3CG, SYP, TNF, ABCG2, MVP, SGSM3

UMLS: C1266177
